Organism: Homo sapiens
Source: Probes & Drugs

Targets (7):
- MTOR (mechanistic target of rapamycin kinase): cellular pActivity 4.63
- GPM3: biochemical pActivity 5.45
- HRH1 (histamine receptor H1): agonist; biochemical pActivity 6.4
- HRH2 (histamine receptor H2): biochemical pActivity 4.9
- HTR2A (5-hydroxytryptamine receptor 2A): biochemical pActivity 5.39
- HTR1B (5-hydroxytryptamine receptor 1B): biochemical pActivity 5.09
- ADRA1D (adrenoceptor alpha 1D): biochemical pActivity 5.24

Compound: methylhistaprodifen
